Organism: Rattus norvegicus
Source: miEAA, miRWalk GO mature

microRNAs (3):
- rno-miR-1-3p
- rno-miR-23a-3p
- rno-miR-290

microRNA set: GO0001764 neuron migration
